competitive fitness: decreased (part 1 of 27)
Saccharomyces cerevisiae S288C, Saccharomyces Genome Database phenotype annotations

The ability of a mutant strain to grow or survive under conditions of direct competition with wild type or other mutants.

Child terms with annotated genes: competitive fitness: decreased (ethanol) (1102); competitive fitness: decreased (nystatin) (126); competitive fitness: decreased (sodium chloride) (94); competitive fitness: decreased (galactose) (20); competitive fitness: decreased (glucitol) (15)

Genes whose perturbation gives this phenotype (4297):
- AAC3: null, competitive growth, minimal medium, Relative fitness score: 0.989 PMID:18622397
- AAD4: null, competitive growth, minimal medium, Relative fitness score: 0.718 PMID:18622397
- AAD6: null, homozygous diploid, competitive growth, YPD PMID:23103169; null, homozygous diploid, competitive growth, glycerol medium (YPG) PMID:23103169; null, homozygous diploid, competitive growth, synthetic complete medium (SC) PMID:23103169
- AAG1: null, competitive growth, minimal medium, Relative fitness score: 0.938 PMID:18622397; null, competitive growth PMID:21191185; null, homozygous diploid, competitive growth, rich medium (YPD) w/6% ethanol (ETH) PMID:23103169
- AAH1: null, competitive growth, minimal medium, Relative fitness score: 0.763 PMID:18622397
- AAN1: null, competitive growth, minimal medium, Relative fitness score: 0.988 PMID:18622397; null, homozygous diploid, competitive growth, YPD PMID:23103169; null, homozygous diploid, competitive growth, rich medium (YPD) w/6% ethanol (ETH) PMID:23103169; 2 more
- AAR2: reduction of function, competitive growth, minimal medium, Relative fitness score: 0.999 PMID:18622397
- AAT1: null, systematic mutation set, synthetic complete medium (SC) PMID:12140549; null, competitive growth, minimal medium, Relative fitness score: 0.998 PMID:18622397; null, homozygous diploid, competitive growth, glycerol medium (YPG) PMID:23103169; 1 more
- AAT2: null, homozygous diploid, competitive growth, YPD, Relative fitness score: 0.925 PMID:15716499; null, homozygous diploid, competitive growth, YPD (16 h) PMID:16738548; null, homozygous diploid, competitive growth, conditions that mimic Phase I of a batch fermentation (equiv PMID:24040173
- ABD1: null, heterozygous diploid, competitive growth, YPD, Relative fitness score: 0.978 PMID:15716499
- ABF1: reduction of function, competitive growth, minimal medium, Relative fitness score: 0.985 PMID:18622397
- ABF2: null, homozygous diploid, competitive growth, YPD, Relative fitness score: 0.857 PMID:15716499; null, homozygous diploid, competitive growth, YPD PMID:23103169; null, homozygous diploid, competitive growth, glycerol medium (YPG) PMID:23103169; 3 more
- ABM1: null, competitive growth, minimal medium, Relative fitness score: 0.98 PMID:18622397
- ABP1: null, competitive growth, minimal medium, Relative fitness score: 0.99 PMID:18622397; null, homozygous diploid, competitive growth, conditions that mimic Phase II of a batch fermentation (equi PMID:24040173
- ABP140: null, systematic mutation set, synthetic medium (synthetic complete - thr medium) PMID:12140549
- ACA1: overexpression, competitive growth, decreased abundance within the barFLEX overexpression collection arrayed after 20 generations of poo PMID:23050238; null, homozygous diploid, competitive growth, synthetic complete medium (SC) PMID:23103169; null, homozygous diploid, competitive growth, conditions that mimic Phase II of a batch fermentation (equi PMID:24040173
- ACB1: null, homozygous diploid, competitive growth, YPD, Relative fitness score: 0.923 PMID:15716499; null, homozygous diploid, competitive growth, YPD (16 h) PMID:16738548; null, competitive growth, minimal medium, Relative fitness score: 0.989 PMID:18622397; 5 more
- ACC1: null, heterozygous diploid, competitive growth, YPD, Relative fitness score: 0.978 PMID:15716499; reduction of function, competitive growth, minimal medium, Relative fitness score: 0.987 PMID:18622397
- ACE2: null, homozygous diploid, competitive growth, YPD (16 h) PMID:16738548; null, competitive growth, minimal medium, Relative fitness score: 0.922 PMID:18622397
- ACF2 (endo-1,3(4)-beta-glucanase): null, competitive growth, minimal medium, Relative fitness score: 0.976 PMID:18622397; null, homozygous diploid, competitive growth, rich medium (YPD) w/6% ethanol (ETH) PMID:23103169
- ACF4: null, competitive growth, minimal medium, Relative fitness score: 0.971 PMID:18622397; null, homozygous diploid, competitive growth, glycerol medium (YPG) PMID:23103169
- ACH1: null, homozygous diploid, competitive growth, glycerol medium (YPG) PMID:23103169
- ACK1: null, systematic mutation set, alkaline conditions (pH 8) PMID:12140549; null, homozygous diploid, competitive growth, synthetic complete medium (SC) PMID:23103169; null, homozygous diploid, competitive growth, synthetic oak exudate medium (OAK) PMID:23103169
- ACL1: null, homozygous diploid, competitive growth, YPD, Relative fitness score: 0.945 PMID:15716499; null, homozygous diploid, competitive growth, YPD (16 h) PMID:16738548; null, competitive growth, minimal medium, Relative fitness score: 0.942 PMID:18622397; 3 more
- ACL4: null, homozygous diploid, competitive growth, YPD, Relative fitness score: 0.82 PMID:15716499; null, competitive growth, minimal medium, Relative fitness score: 0.965 PMID:18622397; null, homozygous diploid, competitive growth, YPD PMID:23103169; 5 more
- ACM1: null, competitive growth, minimal medium, Relative fitness score: 0.982 PMID:18622397
- ACO1 (aconitate hydratase ACO1): null, homozygous diploid, competitive growth, YPD, Relative fitness score: 0.918 PMID:15716499; null, homozygous diploid, competitive growth, YPD PMID:23103169; null, homozygous diploid, competitive growth, glycerol medium (YPG) PMID:23103169; 3 more
- ACO2: null, systematic mutation set, synthetic complete medium (SC) PMID:12140549; null, systematic mutation set, synthetic medium (minimal +his/leu/ura medium) PMID:12140549; null, systematic mutation set, synthetic medium (synthetic complete - lys medium) PMID:12140549; 2 more
- ACP1: reduction of function, competitive growth, minimal medium, Relative fitness score: 0.946 PMID:18622397
- ACS1 (acetate--CoA ligase 1): null, competitive growth, minimal medium, Relative fitness score: 0.99 PMID:18622397; null, homozygous diploid, competitive growth, glycerol medium (YPG) PMID:23103169
- ACS2: overexpression, competitive growth, decreased abundance within the barFLEX overexpression collection arrayed after 20 generations of poo PMID:23050238
- ACT1: null, heterozygous diploid, competitive growth, YPD, Relative fitness score: 0.866 PMID:15716499
- ADA2: null, homozygous diploid, competitive growth, YPD, Relative fitness score: 0.859 PMID:15716499; null, homozygous diploid, competitive growth, YPD PMID:23103169; null, homozygous diploid, competitive growth, glycerol medium (YPG) PMID:23103169; 3 more
- ADD66: null, homozygous diploid, competitive growth, synthetic complete medium (SC) PMID:23103169
- ADE1: null, homozygous diploid, competitive growth, YPD, Relative fitness score: 0.861 PMID:15716499; null, homozygous diploid, competitive growth, YPD (16 h) PMID:16738548; null, competitive growth, minimal medium, Relative fitness score: 0.971 PMID:18622397; 6 more
- ADE16: null, homozygous diploid, competitive growth, synthetic complete medium (SC) PMID:23103169
- ADE17: null, competitive growth, minimal medium, Relative fitness score: 0.984 PMID:18622397
- ADE2: null, competitive growth, minimal medium, Relative fitness score: 0.993 PMID:18622397
- ADE3: null, systematic mutation set, alkaline conditions (pH 8) PMID:12140549; null, systematic mutation set, synthetic medium (minimal +his/leu/ura medium) PMID:12140549; null, homozygous diploid, competitive growth, YPD, Relative fitness score: 0.915 PMID:15716499
- ADE4: null, systematic mutation set, alkaline conditions (pH 8) PMID:12140549; null, systematic mutation set, synthetic medium (minimal +his/leu/ura medium) PMID:12140549; null, homozygous diploid, competitive growth, YPD, Relative fitness score: 0.903 PMID:15716499
- ADE57: null, systematic mutation set, synthetic medium (minimal +his/leu/ura medium) PMID:12140549; null, homozygous diploid, competitive growth, YPD, Relative fitness score: 0.869 PMID:15716499; null, competitive growth, minimal medium, Relative fitness score: 0.988 PMID:18622397; 1 more
- ADE6: null, systematic mutation set, alkaline conditions (pH 8) PMID:12140549; null, systematic mutation set, synthetic medium (minimal +his/leu/ura medium) PMID:12140549; null, homozygous diploid, competitive growth, YPD, Relative fitness score: 0.915 PMID:15716499; 1 more
- ADE8: null, systematic mutation set, synthetic medium (minimal +his/leu/ura medium) PMID:12140549; null, homozygous diploid, competitive growth, YPD, Relative fitness score: 0.915 PMID:15716499
- ADH1: null, homozygous diploid, competitive growth, YPD, Relative fitness score: 0.917 PMID:15716499; null, competitive growth, minimal medium, Relative fitness score: 0.938 PMID:18622397; null, homozygous diploid, competitive growth, YPD PMID:23103169; 3 more
- ADH3: null, systematic mutation set, synthetic medium (minimal +his/leu/ura medium) PMID:12140549; null, homozygous diploid, competitive growth, YPD (16 h) PMID:16738548
- ADH4: null, competitive growth, minimal medium, Relative fitness score: 0.881 PMID:18622397
- ADH5: null, competitive growth, minimal medium, Relative fitness score: 0.99 PMID:18622397
- ADK1: null, homozygous diploid, competitive growth, YPD, Relative fitness score: 0.888 PMID:15716499; null, homozygous diploid, competitive growth, YPD PMID:23103169; null, homozygous diploid, competitive growth, glycerol medium (YPG) PMID:23103169; 3 more
- ADK2: null, competitive growth, minimal medium, Relative fitness score: 0.948 PMID:18622397
- ADO1: null, systematic mutation set, alkaline conditions (pH 8) PMID:12140549; null, systematic mutation set, synthetic medium (minimal +his/leu/ura medium) PMID:12140549; null, homozygous diploid, competitive growth, YPD, Relative fitness score: 0.888 PMID:15716499; 6 more
- ADP1: null, competitive growth, minimal medium, Relative fitness score: 0.994 PMID:18622397; null, homozygous diploid, competitive growth, conditions that mimic Phase II of a batch fermentation (equi PMID:24040173
- ADR1: overexpression, competitive growth, decreased abundance within the barFLEX overexpression collection arrayed after 20 generations of poo PMID:23050238; null, homozygous diploid, competitive growth, glycerol medium (YPG) PMID:23103169
- ADY4: null, competitive growth, minimal medium, Relative fitness score: 0.993 PMID:18622397
- AEP1: null, homozygous diploid, competitive growth, YPD, Relative fitness score: 0.846 PMID:15716499; null, homozygous diploid, competitive growth, YPD (16 h) PMID:16738548; null, homozygous diploid, competitive growth, YPD PMID:23103169; 4 more
- AEP2: null, homozygous diploid, competitive growth, YPD, Relative fitness score: 0.759 PMID:15716499; null, homozygous diploid, competitive growth, YPD (16 h) PMID:16738548; null, competitive growth, minimal medium, Relative fitness score: 0.891 PMID:18622397; 4 more
- AEP3: null, homozygous diploid, competitive growth, YPD, Relative fitness score: 0.779 PMID:15716499; null, homozygous diploid, competitive growth, YPD (16 h) PMID:16738548; null, homozygous diploid, competitive growth, YPD PMID:23103169; 4 more
- AFB1: null, competitive growth, minimal medium, Relative fitness score: 0.962 PMID:18622397
- AFG1: null, competitive growth, minimal medium, Relative fitness score: 0.999 PMID:18622397; null, homozygous diploid, competitive growth, glycerol medium (YPG) PMID:23103169
- AFG3 (AAA family ATPase AFG3): null, homozygous diploid, competitive growth, YPD, Relative fitness score: 0.787 PMID:15716499; null, homozygous diploid, competitive growth, YPD (16 h) PMID:16738548; null, competitive growth PMID:21191185; 4 more
- AFI1: null, competitive growth, minimal medium, Relative fitness score: 0.996 PMID:18622397
- AFT1: null, homozygous diploid, competitive growth, YPD (16 h) PMID:16738548; null, homozygous diploid, competitive growth, glycerol medium (YPG) PMID:23103169; null, homozygous diploid, competitive growth, rich medium (YPD) w/6% ethanol (ETH) PMID:23103169; 2 more
- AFT2: null, heterozygous diploid, competitive growth, YPD, Relative fitness score: 0.972 PMID:15716499; null, homozygous diploid, competitive growth, YPD, Relative fitness score: 0.949 PMID:15716499; overexpression, competitive growth, decreased abundance within the barFLEX overexpression collection arrayed after 20 generations of poo PMID:23050238; 4 more
- AGC1: null, competitive growth, minimal medium, Relative fitness score: 0.984 PMID:18622397
- AGE1: null, competitive growth, minimal medium, Relative fitness score: 0.993 PMID:18622397; null, homozygous diploid, competitive growth, synthetic oak exudate medium (OAK) PMID:23103169
- AGE2: null, systematic mutation set, synthetic medium (minimal +his/leu/ura medium) PMID:12140549; null, competitive growth, minimal medium, Relative fitness score: 0.927 PMID:18622397; null, homozygous diploid, competitive growth, glycerol medium (YPG) PMID:23103169; 1 more
- AGP2: null, competitive growth, minimal medium, Relative fitness score: 0.976 PMID:18622397
- AGX1 (alanine--glyoxylate transaminase): null, competitive growth, minimal medium, Relative fitness score: 0.942 PMID:18622397; null, homozygous diploid, competitive growth, glycerol medium (YPG) PMID:23103169
- AHC1: overexpression, competitive growth, decreased abundance within the barFLEX overexpression collection arrayed after 20 generations of poo PMID:23050238; null, homozygous diploid, competitive growth, rich medium (YPD) w/6% ethanol (ETH) PMID:23103169
- AHC2: null, homozygous diploid, competitive growth, glycerol medium (YPG) PMID:23103169; null, homozygous diploid, competitive growth, rich medium (YPD) w/6% ethanol (ETH) PMID:23103169; null, homozygous diploid, competitive growth, conditions that mimic Phase I of a batch fermentation (equiv PMID:24040173
- AHK1: null, homozygous diploid, competitive growth, glycerol medium (YPG) PMID:23103169
- AIF1: null, competitive growth, minimal medium, Relative fitness score: 0.91 PMID:18622397; null, homozygous diploid, competitive growth, conditions that mimic Phase I of a batch fermentation (equiv PMID:24040173
- AIM10: null, homozygous diploid, competitive growth, YPD, Relative fitness score: 0.872 PMID:15716499; null, homozygous diploid, competitive growth, YPD PMID:23103169; null, homozygous diploid, competitive growth, glycerol medium (YPG) PMID:23103169; 2 more
- AIM11: null, competitive growth, minimal medium, Relative fitness score: 0.987 PMID:18622397; null, homozygous diploid, competitive growth, glycerol medium (YPG) PMID:23103169; null, homozygous diploid, competitive growth, rich medium (YPD) w/6% ethanol (ETH) PMID:23103169
- AIM14 (putative metalloreductase): null, competitive growth, minimal medium, Relative fitness score: 0.977 PMID:18622397; null, homozygous diploid, competitive growth, glycerol medium (YPG) PMID:23103169
- AIM18 (Aim18p): null, competitive growth, minimal medium, Relative fitness score: 0.985 PMID:18622397; null, homozygous diploid, competitive growth, glycerol medium (YPG) PMID:23103169
- AIM2: null, competitive growth, minimal medium, Relative fitness score: 0.957 PMID:18622397
- AIM21: null, homozygous diploid, competitive growth, synthetic complete medium (SC) PMID:23103169
- AIM22: null, homozygous diploid, competitive growth, YPD, Relative fitness score: 0.846 PMID:15716499; null, competitive growth, minimal medium, Relative fitness score: 0.885 PMID:18622397; null, homozygous diploid, competitive growth, glycerol medium (YPG) PMID:23103169; 2 more
- AIM23: overexpression, competitive growth, decreased abundance within the barFLEX overexpression collection arrayed after 20 generations of poo PMID:23050238; null, homozygous diploid, competitive growth, synthetic oak exudate medium (OAK) PMID:23103169
- AIM24: null, competitive growth, minimal medium, Relative fitness score: 0.996 PMID:18622397; null, homozygous diploid, competitive growth, glycerol medium (YPG) PMID:23103169; null, homozygous diploid, competitive growth, rich medium (YPD) w/6% ethanol (ETH) PMID:23103169
- AIM26: null, systematic mutation set, alkaline conditions (pH 8) PMID:12140549; null, competitive growth, minimal medium, Relative fitness score: 0.959 PMID:18622397; null, homozygous diploid, competitive growth, glycerol medium (YPG) PMID:23103169; 2 more
- AIM29: null, homozygous diploid, competitive growth, YPD, Relative fitness score: 0.894 PMID:15716499; null, homozygous diploid, competitive growth, YPD (16 h) PMID:16738548; null, competitive growth, minimal medium, Relative fitness score: 0.843 PMID:18622397; 4 more
- AIM3: null, competitive growth, minimal medium, Relative fitness score: 0.95 PMID:18622397
- AIM32: null, competitive growth, minimal medium, Relative fitness score: 0.985 PMID:18622397; overexpression, competitive growth, decreased abundance within the barFLEX overexpression collection arrayed after 20 generations of poo PMID:23050238
- AIM34: null, competitive growth, minimal medium, Relative fitness score: 0.572 PMID:18622397
- AIM36: null, competitive growth, minimal medium, Relative fitness score: 0.994 PMID:18622397; null, homozygous diploid, competitive growth, glycerol medium (YPG) PMID:23103169
- AIM4: null, homozygous diploid, competitive growth, YPD, Relative fitness score: 0.854 PMID:15716499; null, competitive growth, minimal medium, Relative fitness score: 0.45 PMID:18622397; null, homozygous diploid, competitive growth, YPD PMID:23103169; 4 more
- AIM41: null, competitive growth, minimal medium, Relative fitness score: 0.994 PMID:18622397
- AIM44: null, competitive growth, minimal medium, Relative fitness score: 0.815 PMID:18622397; overexpression, competitive growth, decreased abundance within the barFLEX overexpression collection arrayed after 20 generations of poo PMID:23050238; null, homozygous diploid, competitive growth, glycerol medium (YPG) PMID:23103169; 1 more
- AIM45: null, competitive growth, minimal medium, Relative fitness score: 0.999 PMID:18622397
- AIM7: null, competitive growth, minimal medium, Relative fitness score: 0.997 PMID:18622397
- AIP1: null, competitive growth, minimal medium, Relative fitness score: 0.992 PMID:18622397
- AIP5 (Aip5p): null, competitive growth, minimal medium, Relative fitness score: 0.948 PMID:18622397
- AIR1: null, homozygous diploid, competitive growth, YPD, Relative fitness score: 0.96 PMID:15716499; null, competitive growth, minimal medium, Relative fitness score: 0.975 PMID:18622397; null, homozygous diploid, competitive growth, YPD PMID:23103169; 2 more
- AIT1: null, competitive growth, minimal medium, Relative fitness score: 0.972 PMID:18622397; null, homozygous diploid, competitive growth, synthetic complete medium (SC) PMID:23103169
- AKL1: null, competitive growth, minimal medium, Relative fitness score: 0.957 PMID:18622397; overexpression, competitive growth, decreased abundance within the barFLEX overexpression collection arrayed after 20 generations of poo PMID:23050238; null, homozygous diploid, competitive growth, synthetic complete medium (SC) PMID:23103169; 1 more
- AKR1: null, homozygous diploid, competitive growth, YPD, Relative fitness score: 0.906 PMID:15716499; null, homozygous diploid, competitive growth, YPD PMID:23103169; null, homozygous diploid, competitive growth, glycerol medium (YPG) PMID:23103169; 3 more
- ALA1: reduction of function, competitive growth, minimal medium, Relative fitness score: 0.989 PMID:18622397
- ALB1: null, competitive growth, minimal medium, Relative fitness score: 0.989 PMID:18622397
- ALD2: null, homozygous diploid, competitive growth, synthetic complete medium (SC) PMID:23103169; null, homozygous diploid, competitive growth, synthetic oak exudate medium (OAK) PMID:23103169
- ALD3: null, competitive growth, minimal medium, Relative fitness score: 0.996 PMID:18622397
- ALD4: null, homozygous diploid, competitive growth, glycerol medium (YPG) PMID:23103169
- ALD5: null, competitive growth, minimal medium, Relative fitness score: 0.999 PMID:18622397
- ALD6: null, homozygous diploid, competitive growth, YPD (16 h) PMID:16738548; null, competitive growth, minimal medium, Relative fitness score: 0.807 PMID:18622397
- ALE1: null, competitive growth, minimal medium, Relative fitness score: 0.974 PMID:18622397; null, homozygous diploid, competitive growth, synthetic complete medium (SC) PMID:23103169
- ALE2: null, competitive growth, minimal medium, Relative fitness score: 0.989 PMID:18622397; null, homozygous diploid, competitive growth, glycerol medium (YPG) PMID:23103169; null, homozygous diploid, competitive growth, synthetic complete medium (SC) PMID:23103169; 1 more
- ALF1: null, homozygous diploid, competitive growth, YPD, Relative fitness score: 0.913 PMID:15716499; null, homozygous diploid, competitive growth, YPD PMID:23103169; null, homozygous diploid, competitive growth, glycerol medium (YPG) PMID:23103169; 3 more
- ALG13: reduction of function, competitive growth, minimal medium, Relative fitness score: 0.999 PMID:18622397
- ALG3: null, homozygous diploid, competitive growth, rich medium (YPD) w/6% ethanol (ETH) PMID:23103169; null, homozygous diploid, competitive growth, synthetic complete medium (SC) PMID:23103169
- ALG5: null, homozygous diploid, competitive growth, rich medium (YPD) w/6% ethanol (ETH) PMID:23103169; null, homozygous diploid, competitive growth, synthetic complete medium (SC) PMID:23103169; null, homozygous diploid, competitive growth, synthetic oak exudate medium (OAK) PMID:23103169
- ALG6: null, homozygous diploid, competitive growth, YPD, Relative fitness score: 0.977 PMID:15716499; null, homozygous diploid, competitive growth, YPD PMID:23103169; null, homozygous diploid, competitive growth, rich medium (YPD) w/6% ethanol (ETH) PMID:23103169; 2 more
- ALG7: reduction of function, competitive growth, minimal medium, Relative fitness score: 0.775 PMID:18622397
- ALG8: null, homozygous diploid, competitive growth, rich medium (YPD) w/6% ethanol (ETH) PMID:23103169; null, homozygous diploid, competitive growth, synthetic complete medium (SC) PMID:23103169; null, homozygous diploid, competitive growth, synthetic oak exudate medium (OAK) PMID:23103169
- ALG9: null, systematic mutation set, alkaline conditions (pH 8) PMID:12140549
- ALK1: null, competitive growth, minimal medium, Relative fitness score: 0.991 PMID:18622397
- ALK2: null, competitive growth, minimal medium, Relative fitness score: 0.951 PMID:18622397; overexpression, competitive growth, decreased abundance within the barFLEX overexpression collection arrayed after 20 generations of poo PMID:23050238
- ALO1: null, homozygous diploid, competitive growth, rich medium (YPD) w/6% ethanol (ETH) PMID:23103169
- ALR1: reduction of function, competitive growth, minimal medium, Relative fitness score: 0.968 PMID:18622397
- ALR2: overexpression, competitive growth, decreased abundance within the barFLEX overexpression collection arrayed after 20 generations of poo PMID:23050238
- ALT1: null, systematic mutation set, synthetic medium (minimal +his/leu/ura medium) PMID:12140549; null, competitive growth, minimal medium, Relative fitness score: 0.863 PMID:18622397; null, homozygous diploid, competitive growth, rich medium (YPD) w/6% ethanol (ETH) PMID:23103169; 1 more
- ALY1: null, competitive growth, minimal medium, Relative fitness score: 0.985 PMID:18622397; overexpression, competitive growth, decreased abundance within the barFLEX overexpression collection arrayed after 20 generations of poo PMID:23050238; null, homozygous diploid, competitive growth, synthetic oak exudate medium (OAK) PMID:23103169
- AMA1: null, competitive growth, minimal medium, Relative fitness score: 0.968 PMID:18622397
- AMD1: null, homozygous diploid, competitive growth, YPD PMID:23103169; null, homozygous diploid, competitive growth, synthetic complete medium (SC) PMID:23103169; null, homozygous diploid, competitive growth, synthetic oak exudate medium (OAK) PMID:23103169
- AMF1: null, competitive growth, minimal medium, Relative fitness score: 0.955 PMID:18622397
- AMN1: null, competitive growth, minimal medium, Relative fitness score: 0.996 PMID:18622397
- AMS1: null, competitive growth, minimal medium, Relative fitness score: 0.998 PMID:18622397
- ANB1: null, competitive growth, minimal medium, Relative fitness score: 0.982 PMID:18622397
- ANK1: null, competitive growth, minimal medium, Relative fitness score: 0.987 PMID:18622397
- ANP1: null, homozygous diploid, competitive growth, YPD, Relative fitness score: 0.849 PMID:15716499; null, homozygous diploid, competitive growth, YPD (16 h) PMID:16738548; null, homozygous diploid, competitive growth, YPD PMID:23103169; 4 more
- ANR2: null, competitive growth, minimal medium, Relative fitness score: 0.983 PMID:18622397
- ANS1: null, competitive growth, minimal medium, Relative fitness score: 0.991 PMID:18622397
- ANY1 (Any1p): null, competitive growth, minimal medium, Relative fitness score: 0.993 PMID:18622397; null, homozygous diploid, competitive growth, synthetic complete medium (SC) PMID:23103169; null, homozygous diploid, competitive growth, conditions that mimic Phase II of a batch fermentation (equi PMID:24040173
- APA1: null, homozygous diploid, competitive growth, synthetic complete medium (SC) PMID:23103169
- APA2: null, competitive growth, minimal medium, Relative fitness score: 0.983 PMID:18622397; overexpression, competitive growth, decreased abundance within the barFLEX overexpression collection arrayed after 20 generations of poo PMID:23050238; null, homozygous diploid, competitive growth, rich medium (YPD) w/6% ethanol (ETH) PMID:23103169
- APC11: reduction of function, competitive growth, minimal medium, Relative fitness score: 0.995 PMID:18622397
- APC2: reduction of function, competitive growth, minimal medium, Relative fitness score: 0.873 PMID:18622397
- APE3: null, competitive growth, minimal medium, Relative fitness score: 0.996 PMID:18622397; null, homozygous diploid, competitive growth, rich medium (YPD) w/6% ethanol (ETH) PMID:23103169; null, homozygous diploid, competitive growth, synthetic oak exudate medium (OAK) PMID:23103169
- API2 (Api2p): null, homozygous diploid, competitive growth, YPD, Relative fitness score: 0.885 PMID:15716499; null, competitive growth, minimal medium, Relative fitness score: 0.961 PMID:18622397; null, homozygous diploid, competitive growth, YPD PMID:23103169; 1 more
- APJ1 (Apj1p): null, competitive growth, minimal medium, Relative fitness score: 0.969 PMID:18622397; null, homozygous diploid, competitive growth, glycerol medium (YPG) PMID:23103169; null, homozygous diploid, competitive growth, rich medium (YPD) w/6% ethanol (ETH) PMID:23103169; 1 more
- APL1: null, systematic mutation set, alkaline conditions (pH 8) PMID:12140549; null, homozygous diploid, competitive growth, glycerol medium (YPG) PMID:23103169; null, homozygous diploid, competitive growth, synthetic complete medium (SC) PMID:23103169; 1 more
- APL2: null, systematic mutation set, alkaline conditions (pH 8) PMID:12140549; null, homozygous diploid, competitive growth, glycerol medium (YPG) PMID:23103169; null, homozygous diploid, competitive growth, rich medium (YPD) w/6% ethanol (ETH) PMID:23103169; 1 more
- APL3: null, homozygous diploid, competitive growth, synthetic oak exudate medium (OAK) PMID:23103169
- APL4: null, competitive growth, minimal medium, Relative fitness score: 0.995 PMID:18622397; null, homozygous diploid, competitive growth, glycerol medium (YPG) PMID:23103169; null, homozygous diploid, competitive growth, synthetic oak exudate medium (OAK) PMID:23103169
- APL5: null, homozygous diploid, competitive growth, YPD PMID:23103169; null, homozygous diploid, competitive growth, glycerol medium (YPG) PMID:23103169; null, homozygous diploid, competitive growth, rich medium (YPD) w/6% ethanol (ETH) PMID:23103169; 2 more
- APL6: null, competitive growth, minimal medium, Relative fitness score: 0.963 PMID:18622397; null, homozygous diploid, competitive growth, YPD PMID:23103169; null, homozygous diploid, competitive growth, glycerol medium (YPG) PMID:23103169; 3 more
- APM1: null, competitive growth, minimal medium, Relative fitness score: 0.951 PMID:18622397; null, homozygous diploid, competitive growth, glycerol medium (YPG) PMID:23103169
- APM2: null, competitive growth, minimal medium, Relative fitness score: 0.993 PMID:18622397
- APM3: null, systematic mutation set, synthetic complete medium (SC) PMID:12140549; null, systematic mutation set, synthetic medium (minimal +his/leu/ura medium) PMID:12140549; null, competitive growth, minimal medium, Relative fitness score: 0.98 PMID:18622397; 5 more
- APM4: null, systematic mutation set, alkaline conditions (pH 8) PMID:12140549; null, homozygous diploid, competitive growth, synthetic oak exudate medium (OAK) PMID:23103169
- APN1: null, homozygous diploid, competitive growth, YPD, Relative fitness score: 0.854 PMID:15716499; null, competitive growth, minimal medium, Relative fitness score: 0.98 PMID:18622397; null, homozygous diploid, competitive growth, YPD PMID:23103169; 4 more
- APN2: null, homozygous diploid, competitive growth, synthetic oak exudate medium (OAK) PMID:23103169
- APP1: null, competitive growth, minimal medium, Relative fitness score: 0.99 PMID:18622397; null, homozygous diploid, competitive growth, rich medium (YPD) w/6% ethanol (ETH) PMID:23103169
- APQ12: null, homozygous diploid, competitive growth, YPD, Relative fitness score: 0.922 PMID:15716499; null, competitive growth, minimal medium, Relative fitness score: 0.775 PMID:18622397; null, homozygous diploid, competitive growth, YPD PMID:23103169; 2 more
- APQ13: null, homozygous diploid, competitive growth, YPD, Relative fitness score: 0.87 PMID:15716499; null, homozygous diploid, competitive growth, YPD PMID:23103169; null, homozygous diploid, competitive growth, glycerol medium (YPG) PMID:23103169; 3 more
- APS1: null, systematic mutation set, alkaline conditions (pH 8) PMID:12140549; null, competitive growth, minimal medium, Relative fitness score: 0.991 PMID:18622397; null, homozygous diploid, competitive growth, glycerol medium (YPG) PMID:23103169; 1 more
- APS2: null, systematic mutation set, alkaline conditions (pH 8) PMID:12140549; null, competitive growth, minimal medium, Relative fitness score: 0.992 PMID:18622397; null, homozygous diploid, competitive growth, synthetic oak exudate medium (OAK) PMID:23103169
